Organism: Homo sapiens
Source: miEAA, NPInter mature

microRNAs (6):
hsa-miR-200b-5p, hsa-miR-200c-3p, hsa-miR-218-1-3p, hsa-miR-335-3p, hsa-miR-429, hsa-miR-6835-3p

microRNA set: RP11-359B12.2
